Organism: Homo sapiens
Source: Rat Genome Database disease ontology annotations
Evidence codes: IAGP association of genotype and phenotype

Genes annotated directly (1):
- GJA1 (gap junction protein alpha 1): IAGP from ClinVar; IAGP from OMIM; IAGP from ClinVar PMID:11470490; 3 more

Disease: palmoplantar keratoderma and congenital alopecia 1
An ectodermal dysplasia characterized by autosomal dominant inheritance of severe hyperkeratosis, congenital alopecia, and in some patients nail anomalies that has material basis in heterozygous mutation in GJA1 on 6q22.31.
Identifier: DOID:0111244
Synonyms: autosomal dominant palmoplantar hyperkeratosis and congenital alopecia; autosomal dominant palmoplantar keratoderma and congenital alopecia; keratoderma-hypotrichosis-leukonychia totalis syndrome; palmoplantar keratoderma and congenital alopecia, Stevanovic type; PPKCA1; PPK-CA, Stevanovic type
Parent terms: is a physical disorder; is a ectodermal dysplasia; is a Alopecia Congenita Keratosis Palmoplantaris
